Organism: Homo sapiens
Source: LncTarD

Positively regulated targets (42):
- ABCC1 (ATP binding cassette subfamily C member 1 (ABCC1 blood group)): Colorectal cancer, ceRNA(let-7a), cell proliferation(+);apoptosis process(-);chemoresistance(-); PMID 30279206
- AKT1 (AKT serine/threonine kinase 1): Osteosarcoma, tumorigenesis(+);PI4K/AKT signaling pathway(+); Cervical cancer, PI4K/AKT signaling pathway(+);tumorigenesis(+); Nasopharynx carcinoma, mTOR signaling pathway(+);glucose metabolic process(+); Myocardial infarction, phosphorylation, angiogenesis(+); PMID 29520337, 27899255, 30134946, 27557514, 32400082
- ARHGAP18 (Rho GTPase activating protein 18): Hepatocellular carcinoma, ceRNA(miR-153-5p), cell metastasis(+);cell migration(+); PMID 30510148
- ARL2 (ARF like GTPase 2): Hepatocellular carcinoma, ceRNA(miR-199a-5p), mitochondrial function(+); PMID 31670868
- BCL11A (BCL11 transcription factor A): Cerebral infarction, transcriptional regulation, cell proliferation(+); PMID 30870006
- BMI1 (BMI1 proto-oncogene, polycomb ring finger): Gastric cancer, ceRNA(miR-99a), tumorigenesis(-); PMID 30156609
- BRI3 (brain protein I3): Medulloblastoma, ceRNA(miR-323), cell proliferation(+);cell migration(+); PMID 28513871
- CARD8 (caspase recruitment domain family member 8): Ischemic stroke, predisposition(+); PMID 24385277
- CCND1 (cyclin D1): Renal cell carcinoma, ceRNA(miR-141), cell proliferation(+);cell migration(+);cell invasion(+);cell growth(-);apoptosis process(-); PMID 32814766
- CCND2 (cyclin D2): Renal cell carcinoma, ceRNA(miR-142), cell proliferation(+);cell migration(+);cell invasion(+);cell growth(-);apoptosis process(-); PMID 32814766
- CDK4 (cyclin dependent kinase 4): Osteosarcoma, cell proliferation(+);epithelial to mesenchymal transition(+); PMID 31724892
- CDK6 (cyclin dependent kinase 6): Laryngeal squamous cell carcinoma, ceRNA(miR-497), cell proliferation(+);cell migration(+);cell invasion(+);apoptosis process(-); PMID 31754305
- CLDN2 (claudin 2): Ulcerative colitis, intestinal epithelial barrier(-); PMID 31207308
- CTNNB1 (catenin beta 1): Cataract, cell injury(+); PMID 32310822
- Cyclin D1: Osteosarcoma, cell proliferation(+);epithelial to mesenchymal transition(+); PMID 31724892
- DUSP4 (dual specificity phosphatase 4): Osteoarthritis, ceRNA(miR-122-5p), cell proliferation(+);apoptosis process(+); PMID 31799639
- FRS2 (fibroblast growth factor receptor substrate 2): Atherosclerosis, sponge, cell proliferation(+);cell migration(+);cancer progression(+); PMID 32141564
- HMGA2 (high mobility group AT-hook 2): Ovarian cancer, ceRNA(let-7a), chemosensitivity(-);apoptosis process(-);cell growth(+); PMID 31189742
- LDHA (lactate dehydrogenase A): Nasopharynx carcinoma, glucose metabolic process(+); PMID 27557514, 30134946
- MAP3K3 (mitogen-activated protein kinase kinase kinase 3): Osteosarcoma, ceRNA(miR-4458), cell proliferation(+);cell migration(+);epithelial to mesenchymal transition(+);; PMID 31950433
- MET (MET proto-oncogene, receptor tyrosine kinase): Ovarian cancer, cell invasion(+);cell metastasis(+); PMID 25845387
- MIR191 (microRNA 191): Hepatocellular carcinoma, cell proliferation(+);cell migration(+);cell invasion(+); Hepatocellular carcinoma, ceRNA(miR-191), cell proliferation(-);cell migration(-);cell invasion(-);apoptosis process(+); PMID 30249208
- MIR21 (microRNA 21): Cataract, cell injury(+); PMID 32310822
- MMP3 (matrix metallopeptidase 3): Ovarian cancer, cell invasion(+);cell metastasis(+); PMID 25845387
- MTA1 (metastasis associated 1): Osteosarcoma, cell migration(-);cell invasion(-); PMID 30147340
- MYC (MYC proto-oncogene, bHLH transcription factor): Retinoblastoma, cell growth(+);apoptosis process(-);cell viability(+);cell migration(+);cell invasion(+);apoptosis process(-);JAK/STAT signaling pathway(+);PI3K/AKT signaling p; PMID 31184221
- N-cadherin: Osteosarcoma, cell proliferation(+);epithelial to mesenchymal transition(+); PMID 31724892
- NAP1L1 (nucleosome assembly protein 1 like 1): Hepatocellular carcinoma, ceRNA(let-7c-5p), cell growth(+);cell metastasis(+);PI3K/AKT/mTOR signaling pathway(+); PMID 30165194
- NOX1 (NADPH oxidase 1): Coronary atherosclerotic heart disease, interact with protein, cell proliferation(+);cell migration(+); PMID 32513988
- PI3K: Osteosarcoma, tumorigenesis(+);PI3K/AKT signaling pathway(+); Cervical cancer, PI3K/AKT signaling pathway(+);tumorigenesis(+); PMID 29520337, 27899255, 30134946
- PRKAA2 (protein kinase AMP-activated catalytic subunit alpha 2): Cataract, phosphorylated, cell injury(+); PMID 32310822
- ROCK1 (Rho associated coiled-coil containing protein kinase 1): Laryngeal squamous cell carcinoma, ceRNA(miR-324-5p), cell growth(+); PMID 31960744
- SIRT1 (sirtuin 1): Malignant glioma, ceRNA(miR-34a), cell proliferation(+);cell migration(+);cell invasion(+);apoptosis process(-); PMID 29057547
- SLC2A1 (solute carrier family 2 member 1): Nasopharynx carcinoma, glucose metabolic process(+); PMID 27557514, 30134946
- SMAD2 (SMAD family member 2): Prostate cancer, cell proliferation(+);cell migration(+); PMID 29278879
- SMAD3 (SMAD family member 3): Ovarian cancer, ceRNA(miR-143-3p), cancer progression(+);cell migration(+);cell invasion(+);cell growth(+); PMID 32305052
- STAT3 (signal transducer and activator of transcription 3): Thoracic aortic dissection, ceRNA(miR-320d), cell proliferation(-);apoptosis process(+);AKT signaling pathway(+); PMID 33165136
- STK39 (serine/threonine kinase 39): Breast cancer, ceRNA(miR-122-5p), cancer progression(-); PMID 34374638
- TGFbetaI: Cervical cancer, ceRNA(miR-181a-5p), cell proliferation(+);cell invasion(+);cell migration(+);apoptosis process(-);cell senescence(-); PMID 30884187
- TP53BP2 (tumor protein p53 binding protein 2): Acute myeloid leukemia, ceRNA(miR-34a), cell proliferation(+);cell migration(+);cell invasion(+); PMID 31830533
- TXNIP (thioredoxin interacting protein): Kidney disease, ceRNA(miR-497), inflammatory response(+);cell pyroptosis(+); PMID 33160992
- vimentin: Osteosarcoma, cell proliferation(+);epithelial to mesenchymal transition(+); PMID 31724892

Negatively regulated targets (40):
- miR-99a-5p: Gastric cancer, histone modification, cell proliferation(-);apoptosis process(+); PMID 24810364, 25504755
- miR-323b-5p: Ulcerative colitis, cell injury(+); PMID 30477744
- TERT (telomerase reverse transcriptase): Esophagus squamous cell carcinoma, chemosensitivity(+);cell proliferation(-); PMID 25646744, 30223861
- miR-122-5p: Hepatocellular carcinoma, sponge, cell proliferation(+);cell metastasis(+);cell invasion(+); PMID 29127494
- MIR320A (microRNA 320a): Papillary thyroid carcinoma, cell viability(+); PMID 32098696
- DIABLO (diablo IAP-binding mitochondrial protein): Urinary bladder cancer, cell proliferation(+);apoptosis process(-); PMID 26449463
- E-cadherin: Osteosarcoma, cell proliferation(+);epithelial to mesenchymal transition(+); PMID 31724892
- TLR4 (toll like receptor 4): Ulcerative colitis, cell injury(+); PMID 30477744
- MIR125A (microRNA 125a): Oral cavity cancer, sponge, cell proliferation(+);cell migration(+);cell invasion(+); Nasopharynx carcinoma, sponge, radiosensitivity(-);cell proliferation(+);apoptosis process(-); PMID 29635126, 28402230
- p15: Head and neck squamous cell carcinoma, cell proliferation(+);cell cycle(+); PMID 31366490
- KLF2 (KLF transcription factor 2): Hepatocellular carcinoma, histone modification, cell proliferation(+);apoptosis process(-); Non-small cell lung cancer, histone modification, cell proliferation(-);apoptosis process(+); PMID 27391317, 25966845, 25504755
- HDAC3 (histone deacetylase 3): Coronary atherosclerotic heart disease, interact with protein, cancer progression(+); PMID 32513988
- CDKN1A (cyclin dependent kinase inhibitor 1A): T-cell leukemia, histone modification, cell proliferation(+);NF-kB signaling pathway(+); Non-small cell lung cancer, histone modification, cell proliferation(-);apoptosis process(+); T-cell leukemia, histone modification, cell proliferation(+);apoptosis process(-); PMID 30258009, 25504755, 30258010
- ERRFI1 (ERBB receptor feedback inhibitor 1): Cholangiocarcinoma, histone modification, cell migration(+);cell proliferation(+);cell metastasis(+); PMID 32378752
- KLF13 (KLF transcription factor 13): Hepatocellular carcinoma, MEK/ERK signaling pathway(+);apoptosis process(-); PMID 30510148
- let-7a: Prostate cancer, cell proliferation(+);cell migration(+); Nasopharynx carcinoma, sponge, chemoresistance(-);tumorigenesis(+);cytotoxicity(-); PMID 29278879, 28117929
- CASP9 (caspase 9): Urinary bladder cancer, cell proliferation(+);apoptosis process(-); PMID 26449463
- MIR4440 (microRNA 4440): Breast cancer, cell proliferation(+);cell invasion(+);cell migration(+); PMID 34954153
- MIR203A (microRNA 203a): Malignant glioma, apoptosis process(-);cell cycle(+); PMID 30197521
- MYD88 (MYD88 innate immune signal transduction adaptor): Ulcerative colitis, cell injury(+); PMID 30477744
- ZBTB16 (zinc finger and BTB domain containing 16): Gastric cancer, DNA methylation, tumor malignant transformation(+);epithelial to mesenchymal transition(+); PMID 30431129
- BAX (BCL2 associated X, apoptosis regulator): Urinary bladder cancer, cell proliferation(+);apoptosis process(-); PMID 26449463
- miR-411-3p: Ovarian cancer, sponge, cell growth(+);apoptosis process(-);cell migration(+);cell invasion(+);HIF1A/VEGF/P38 signaling pathway(+); PMID 31014670
- PBX3 (PBX homeobox 3): Hepatocellular carcinoma, ceRNA(miR-144), cell viability(+);cell migration(+);cell invasion(+);apoptosis process(-);PI3K/AKT signaling pathway(+);JAK/STAT signaling pathway(+); PMID 31609763
- ADAM10 (ADAM metallopeptidase domain 10): Atherosclerosis, DNA methylation, cholesterol homeostasis(-);inflammatory response(+); PMID 30926762
- H3P10 (H3 histone pseudogene 10): Head and neck squamous cell carcinoma, cell proliferation(+);cell cycle(+); PMID 31366490
- DUSP1 (dual specificity phosphatase 1): Colorectal cancer, interact with protein, cancer progression(-); PMID 34436551
- miR-181a-5p: Colon cancer, sponge, apoptosis process(-); PMID 33529508
- CYCS (cytochrome c, somatic): Urinary bladder cancer, cell proliferation(+);apoptosis process(-); PMID 26449463
- CDH1 (cadherin 1): Osteosarcoma, cell migration(-);cell invasion(-); PMID 30147340
- RELA (RELA proto-oncogene, NF-kB subunit): Ulcerative colitis, cell injury(+); PMID 30477744
- TIMP2 (TIMP metallopeptidase inhibitor 2): Osteosarcoma, cell migration(-);cell invasion(-); PMID 30147340
- E2F1 (E2F transcription factor 1): Retinoblastoma, cell invasion(+);apoptosis process(-); PMID 30355646
- WDR5 (WD repeat domain 5): Coronary atherosclerotic heart disease, interact with protein, cancer progression(+); PMID 32513988
- miR-199a: Triple-receptor negative breast cancer, sponge, tumorigenesis(+); Acute renal injury, transcriptional regulation, apoptosis process(+);TLR4/NF-kB signaling pathway(+); PMID 28961506, 32069473
- SMAD7 (SMAD family member 7): Prostate cancer, cell proliferation(+);cell migration(+); PMID 29278879
- ATM (ATM serine/threonine kinase): Retinoblastoma, cell invasion(+);apoptosis process(-); Retinoblastoma, cell proliferation(-);cell invasion(-);ATM/E2F1 signaling pathway(+);apoptosis process(+); PMID 30355646
- MAP4K1 (mitogen-activated protein kinase kinase kinase kinase 1): Cerebral infarction, transcriptional regulation, cell proliferation(+); PMID 30870006
- MIR449A (microRNA 449a): Gastric cancer, histone modification, cell proliferation(-);apoptosis process(+); PMID 24810364, 25504755
- CASP3 (caspase 3): Osteosarcoma, cell migration(-);cell invasion(-); Urinary bladder cancer, cell proliferation(+);apoptosis process(-); PMID 30147340, 26449463

Targets reported both ways (5):
- CDKN2A (cyclin dependent kinase inhibitor 2A): Acute lymphocytic leukemia, cell proliferation(+); Prostate cancer, histone modification, senescence(-); PMID 21414664, 20541999, 21828241
- TGFB1 (transforming growth factor beta 1): Prostate cancer, cell proliferation(+);cell migration(+); Esophagus squamous cell carcinoma, cell proliferation(-); PMID 29278879, 24747824
- BCL2 (BCL2 apoptosis regulator): Osteosarcoma, cell migration(-);cell invasion(-); Lung adenocarcinoma, chemoresistance(+);mitochondrial signaling pathway(+); Epithelial ovarian cancer, cell proliferation(+); Urinary bladder cancer, cell proliferation(+);apoptosis process(-); PMID 30147340, 28402932, 27095571, 26449463
- PARP1 (poly(ADP-ribose) polymerase 1): Lung adenocarcinoma, chemoresistance(+);mitochondrial signaling pathway(+); Urinary bladder cancer, cell proliferation(+);apoptosis process(-); PMID 28402932, 26449463
- CDKN2B (cyclin dependent kinase inhibitor 2B): Thyroid cancer, cell invasion(+);cell metastasis(+);TGF-beta/SMAD signaling pathway(-); Epithelial ovarian cancer, cell proliferation(+); Non-small cell lung cancer, cell cycle(-);cell proliferation(-); Cervical cancer, cell cycle(-);cell proliferation(-); Esophagus squamous cell carcinoma, cell proliferation(-); Acute lymphocytic leukemia, cell proliferation(+); Cancer, epigenetic regulation, cell growth(-);tumorigenesis(-); Prostate cancer, histone modification, senescence(-); Atherosclerosis, interact with protein, cancer progression(+); PMID 27507052, 27095571, 26408699, 24747824, 21414664, 18185590, 20541999, 21828241, 32335370

Targets, other relation (4):
- CBX7 (chromobox 7): Prostate cancer, interact with protein, senescence(-); PMID 20541999, 21828241
- EZH2 (enhancer of zeste 2 polycomb repressive complex 2 subunit): Hepatocellular carcinoma, interact with protein, cell proliferation(+);apoptosis process(-); T-cell leukemia, interact with protein, cell proliferation(+);NF-kB signaling pathway(+); PMID 27391317, 25966845, 30258009
- SUZ12 (SUZ12 polycomb repressive complex 2 subunit): Hepatocellular carcinoma, interact with protein, cell proliferation(+);apoptosis process(-); Gastric cancer, interact with protein, cell proliferation(+);apoptosis process(-); PMID 27391317, 25966845, 24810364, 25504755
- YY1 (YY1 transcription factor): Coronary artery disease, interact with protein, inflammatory response(+); PMID 26618242

Regulator (lncRNA or gene): CDKN2B-AS1 (CDKN2B and CDKN2A antisense cis and trans regulatory RNA 1)
